Transcription factor: daf-12 (Nuclear hormone receptor HR3;Nuclear hormone receptor family member daf-12)
Species: Caenorhabditis elegans
Database: TFLink, small-scale evidence

Targets (3):
- ceh-22 (Homeobox domain-containing protein;Homeobox protein ceh-22): inferred by curator [ORegAnno]; PMID 26578589, 15375261
- lit-1 (Serine/threonine kinase NLK): inferred by curator [ORegAnno]; PMID 26578589, 15489294
- myo-2 (Myosin-2): inferred by curator [ORegAnno]; PMID 26578589, 15375261
